Organism: Mus musculus
Source: Gene Ontology annotations
Aspect: molecular function
Evidence codes: EXP inferred from experiment; IBA biological aspect of ancestor; IEA electronic annotation; ISO sequence orthology; ISS sequence or structural similarity

Genes annotated directly (5):
- Fig4 (FIG4 phosphoinositide 5-phosphatase): enables, ISO; IEA
- Inpp5f (inositol polyphosphate-5-phosphatase F): enables, IBA; IEA
- Sacm1l (SAC1 suppressor of actin mutations 1-like (yeast)): enables, EXP PMID:32931550; ISS; IBA; ISO; 1 more
- Synj1 (synaptojanin 1): enables, ISS (has input 1,2-dioctanoyl-sn-glycero-3-phospho-(1D-myo-inositol-4-phosphate)(3-)); ISS; ISS (has input 1-phosphatidyl-1D-myo-inositol 4-phosphate(3-)); IEA; 1 more
- Synj2 (synaptojanin 2): enables, ISS; ISO; IEA

GO term: phosphatidylinositol-4-phosphate phosphatase activity
Catalysis of the reaction: a 1,2-diacyl-sn-glycero-3-phospho-(1D-myo-inositol 4-phosphate) + H2O = a 1,2-diacyl-sn-glycero-3-phospho-(1D-myo-inositol) + phosphate.
Identifier: GO:0043812
Synonyms: phosphatidylinositol 4-phosphate phosphatase activity
Parent terms: is a phosphatidylinositol phosphate 4-phosphatase activity; is a phosphatidylinositol monophosphate phosphatase activity
